microRNA set: perinucleolar chromocenter (GO:0010370)
Species: Mus musculus
Database: miEAA, GO Annotations indirect mature

microRNAs (15):
- mmu-miR-17-5p
- mmu-miR-466m-3p
- mmu-miR-466f-3p
- mmu-miR-467g
- mmu-miR-466p-3p
- mmu-miR-466c-3p
- mmu-miR-297b-3p
- mmu-miR-466o-3p
- mmu-miR-466e-3p
- mmu-miR-149-5p
- mmu-miR-466l-3p
- mmu-miR-466a-3p
- mmu-miR-466b-3p
- mmu-miR-1b-5p
- mmu-miR-466d-3p
